response to antibiotic
Saccharomyces cerevisiae S288C, Gene Ontology annotations

Any process that results in a change in state or activity of a cell or an organism (in terms of movement, secretion, enzyme production, gene expression, etc.) as a result of an antibiotic stimulus. An antibiotic is a chemical substance produced by a microorganism which has the capacity to inhibit the growth of or to kill other microorganisms.

Identifier: GO:0046677
Parent terms: is a response to chemical
Aspect: biological process
Evidence codes: IDA direct assay

Genes annotated directly (1):
- LAP3 (bleomycin hydrolase): involved in, IDA PMID:8063738
